Organism: Saccharomyces cerevisiae S288C
Source: Alliance of Genome Resources disease annotations
Evidence codes: IEA electronic annotation

Associated genes (1):
- UNG1 (uracil-DNA glycosylase): implicated via orthology, IEA based on UNG (Hsa)

Disease: immunodeficiency with hyper IgM type 5
A hyper IgM syndrome that is characterized by normal or increased serum IgM concentrations associated with low or absent serum IgG, IgA, and IgE concentrations, indicating a defect in the class-switch recombination (CSR) process that has material basis in homozygous or compound heterozygous mutation in the UNG gene on chromosome 12q23-q24.1.
Identifier: DOID:0060759
Synonyms: HIGM5; HIGM5 syndrome; hyper IgM immunodeficiency syndrome type 5; hyper-IgM syndrome 5; hyper-IgM syndrome due to UNG deficiency; hyper-IgM syndrome due to uracil N-glycosylase
Parent terms: is a autosomal recessive disease; is a hyper IgM syndrome; is a Hypergammaglobulinemia
